Factor: RNF2 (ring finger protein 2)
Species: Homo sapiens
Database: ChIP-Atlas target genes
Method: ChIP-seq peaks within 1 kb of the transcription start site, averaged over public experiments; at most 1,000 genes are listed

Genes ranked by mean peak score (1000):
SIX2, HOXC9, OTX1, HOXC8, NKX2-1, INAFM2, SIX3, HOXA7, FOXF2, CDK5R2, FOXD2, HOXA11, NKX2-4, EMX2, TLX3, HAND2, DLX1, FOXL2NB, FOXL2, POU3F1, TWIST2, LHX6, HOXC13, POU3F2, PAX6,
EVX2, MAF, HOXD11, HOXC5, TFAP2A, HHIPL1, CCDC85C, NTN1, HOXB9, FOXC1, HOXB5, HOXD10, SLC35D3, MEIS1, C11orf96, SOX1, FOXC2, FOXE1, HOXC11, ONECUT1, SOX14, HELT, HOXB8, KCNG3, RUNX2,
MAML3, MAFB, IHH, MAFA, MTRNR2L2, PAX2, DLX6, JPH1, FAM43B, NR2F2, SIX1, HOXD8, HOXA9, EGR3, UBE2QL1, DACH1, SOX9, GRHL2, ADRB1, HOXA2, KCNK12, BCL11A, KCTD1, NFIX, HOXB4,
KCTD12, HOXA13, HOXC10, TMEM178A, GSC, DHX40, PRDM12, TMEM178B, FOXF1, KCNMA1, IRX5, NEFL, FGF9, PAH, SHISA6, EBF3, KBTBD7, NR2E1, FZD1, HOXD9, ASCL1, PRDM16, HOXC4, HR, MTRNR2L8,
PRKG1, OTP, FOXG1, VAX1, KCNC1, ABTB3, FOXB2, HOXA5, FOXB1, NOL4L, HOXC12, POU4F3, SMARCD3, EIF4E3, FOXQ1, SHOX2, CBX4, HIC1, PPP1R9B, FOXD3, TBX2, GPR27, AGAP2, CEBPA, SFRP1,
PAQR9, FST, FEZF1, TRIM62, DRGX, SKOR1, HOXC6, AIP, HSPA2, NKX1-1, LHFPL3, C3orf80, NRN1, HOXA4, SPATC1L, PLXND1, SPOP, HOXA6, H2BC26, H2AC25, FOXL1, BHLHE22, ZFHX4, ZCCHC7, ZCWPW1,
MEPCE, FOXO6, PHOX2B, TAL1, UCKL1, PRDM13, LBX1, ZNF536, ZIC4, HNF1B, VPS29, RAD9B, ZFHX3, FLI1, SHC3, PRRX1, NRG3, ZIC2, CDKN2C, JPH3, KDM3A, CALM1, TWIST1, STK25, RGS7BP,
HSPA1A, INSM1, COL12A1, PPM1L, NEFM, ABTB2, ALX4, HSPA1L, SIAH2, TBR1, GHSR, INA, SOX21, UTP11, TMED1, C1QL3, NALF1, HSPA1B, SFRP2, SHISA9, ANKRD63, HOXB6, DLX3, PARP8, CELF4,
E2F6, LRRC10B, GBX2, PLXNC1, IER5L, GRM7, C1QL1, RUNX3, WNT3, ACAP2, FZD2, ALDH3B2, NOG, EVX1, TLX2, FOXI3, RPA2, NEFH, ARL4C, DUSP7, KHSRP, TJP2, FEZF2, SP5, RNF130,
RFX4, NUDCD1, PTCHD4, TET3, LMO1, INHBB, HDAC2, ATF3, CDC50B, DRAP1, C11orf68, FOXE3, LRRTM1, ADAMTS2, FAM78B, SMARCA2, PPP2R2C, VSX2, CNNM1, NRG2, SFRP5, NTRK3, TASOR, BMP7, HOXA10,
H2BC15, H2AC15, NPTX1, KLHL35, MDGA2, RPS29, CBLN1, H4C12, MEIS2, HLTF, KBTBD6, GRID1, PKNOX2, RFC1, RFX1, ODC1, CACNG4, ZNF362, ARFGAP3, RNF150, ATL3, JAG2, OVOL2, OXTR, IRF2,
XKR9, LACTB2, EIF2S2, NFIB, EIF2B2, DIPK2A, DLX2, CAVIN1, H4C11, HMX3, EXT1, RPL31, EXD1, CHP1, ST3GAL2, KCNB1, CACNA1G, NTNG2, LTBR, IRX2, IRX2-DT, ZNF521, TSNAXIP1, RANBP10, WDR74,
MLLT3, NDUFS7, FJX1, GPR88, PANK4, PPM1H, EPHB1, PAX9, ZNF423, KCNN2, PRKCE, RTN4RL1, CDC25C, BCL11B, NEUROD2, FEM1A, CDS1, DMBX1, AK2, PARP2, WHRN, DIO3, ZDHHC14, PRDX1, FAM53C,
ZNF703, SP2, FZD9, POU4F2, GCDH, SOCS3, DDX23, PTCHD1, EGR2, FOS, C10orf88, GSPT1, RREB1, CLPB, HYAL2, CA10, PABPC1L2A, GFOD1, TRIL, PABPC1L2B, SATB2, MIDEAS, AVPI1, ATXN7L2, HIVEP2,
TBL1X, KCNQ5, PLXNA4, LHX2, NOL4, MACROD1, HSP90AB1, PTPRS, H4C15, H4C14, ABCA3, WDR36, JDP2, NRXN1, EPB41L5, SNX15, CNTFR, RASGRF1, KCNA3, SSBP2, GPR180, WNT5A, GSX1, L3MBTL3, UNK,
SLC7A5, CDIP1, ZFYVE27, TAOK2, EEF1A1, FGF5, CHCHD6, EZR, IFRD2, ZBTB10, CDC42SE1, CALR3, C19orf44, HNRNPH3, SIRT4, KLF14, PHF20, CYP26A1, PCDH7, HEBP2, ZNF473, VRK3, ASIC4, CALCOCO1, SIX5,
NOC3L, HOXB2, PCDH17, TRIB1, ZSWIM6, PIK3R3, EIF4A1, NLGN2, OSMR, ZFYVE1, FUS, KLHL29, NR1D1, KCND3, DDN, MAGI2, MTF2, NFIA, ZNF687, CRIM1, TIGD5, EEF1D, POLG, TRIM44, ATG16L2,
NPL, PDGFB, ITPR1, POR, CDK5RAP3, IQCH, AAGAB, TFAP2C, PLAG1, CHCHD7, NR4A3, EIF3B, ATR, ARRDC4, RILPL1, ERCC1, S100A2, MAP3K21, CCNL1, TRIM6-TRIM34, TRIM6, USP35, KCTD21, EIF5A2, GTF2H4,
ONECUT2, RXRA, ALX3, PDZRN3, RBBP8NL, TUBB4B, EZH1, IGSF9, CAMK2N1, KCNMB4, MRPL45, PAX3, TCEA2, RPN2, MROH8, GFI1B, ISL2, SURF4, ISL1, RMC1, EVI5, SLC44A2, PKDCC, PBLD, FBXL19,
SDE2, SLCO3A1, LRP6, CELF6, AKIRIN1, ZHX2, PTCH1, PRPH, NRG1, TACSTD2, STAT1, ZNF503, KAT5, KRT17, CCN1, IFFO2, AHCYL2, CKLF-CMTM1, CKLF, CCDC77, HOXB7, NFKBIZ, PAFAH2, SMARCD2, TMEM41A,
MECOM, H2AX, CLCF1, GPR26, CEP128, RAB5B, SEH1L, NR2F1, MARCHF10, PNKD, PEX3, ADAT2, MATCAP2, SOX10, PAXBP1, ZFR, LOC112694756, ZBTB42, TNRC18, NADK2, KAZN, ABCD3, CTNNB1, PODXL2, WRNIP1,
DUSP5, S100A16, PDK2, NBPF1, TBC1D22A, ELAVL2, BTRC, GATA2, SAMD4A, PPFIBP2, ENO1, IGFBP5, UBE2Q1, KEAP1, FAXC, SNX18, FGF16, STAG3, GPC2, AMOTL2, FAM43A, PMVK, POU4F1, SEMA4B, SNX17,
EIF2B4, USP36, BOD1, TDRKH, DLX5, MPHOSPH6, GTF2B, GSTA4, FGF12, TFAP2B, KCNQ4, TTC21B, SNTB1, RAP2B, DNAJC11, NEUROG2, HEMK2, PROSER1, NHLRC3, NUF2, ITGB1, PRKDC, MCM4, AAMP, RNF32,
SRP19, TMEM242, TSC1, WRAP73, CDIPT, POLDIP3, DST, UNC13D, NLK, RALYL, CHRM3, RPP40, UNCX, UBALD2, DPF3, UBB, GBA1, ERRFI1, ITSN1, JUND, ZMIZ1, SP8, EIF4G3, MAF1, RPS20,
RASEF, TRIB3, CRYZL1, DNM2, PSMA1, OXR1, PGD, BOLA2, LEMD3, KCTD11, IL20RA, LARP1, CBX8, RFX2, H4C3, SACK1A, MMACHC, CCDC163, KCNK3, CHMP4B, HERPUD1, PPP2R5B, STX16, RRP1B, HSF2BP,
STX18, RHBDD1, BHLHE41, DUSP6, CPD, FCSK, USP14, TMPRSS13, ID1, IL7R, SLX1A, OVOL1, NRARP, TMED5, CCDC18, AXL, SLX1B, MEX3D, HCN4, TTC33, B4GALT7, HNRNPL, GLO1, SOD2, PRKCI,
GATAD2A, FAM110A, TFRC, LRP2BP, ANKRD37, GPRC5A, RPP25, DNAJC28, ZNF691, CNTRL, GHDC, LMO2, CHD3, TMEM245, MEX3B, STIP1, DIABLO, PC, RPL8, DHDDS, PBX3, COPS7B, SP6, CSRNP2, SYCE2,
OLIG3, MDM2, DMRT3, H4C8, CALR, HS3ST2, TM9SF1, YARS1, S100PBP, CDC16, ADRA2C, FSCN1, CLTC, NDUFB1, CPSF2, DHRS3, ZCCHC14, PNPO, NKIRAS1, CDK6, FOSL2, SCNM1, LYSMD1, SLC25A4, MTR,
C1orf159, ARAP2, MAP3K9, TRIM8, BZW2, ADGRB1, IRS4, NEK3, HSPA4L, TMEM271, ZNF785, PXMP2, POLE, PEMT, SLC25A45, TMEM106B, MCU, ANKMY2, LMO4, WTAP, BTBD1, LAMP1, JUN, POLE4, MT2A,
ULBP1, CYCS, DDX49, COPE, RPS26, MEF2C, CSMD2, SYT8, ZCCHC3, HDAC7, ALDOA, NTAN1, OLIG1, RHEB, QTRT2, CCDC191, NOTCH2NLA, NFKBIA, UBQLN4, TRIM9, BCAR3, PHLDA3, STAT3, IQCE, ANXA8,
TIGD2, LAMTOR2, PTDSS1, MTERF3, WDR43, COA3, CNTD1, CD55, TDP1, CCDC126, UBC, CAMK2N2, NFE2L2, RHOB, PPP1R13L, POLR1G, KMT2D, PLEKHG4, SPC25, KAT6B, IER5, EBF1, DDX50, CLEC16A, PPP4R3A,
FMNL3, CNOT1, RWDD1, PER3, JAG1, TSN, SLC1A5, ZNF154, ADNP, NAA38, ABHD2, DKK1, GRIK3, TPRA1, FBXL14, SLC3A2, STK35, LARS1, TRIM36, NSUN5, BTBD19, EFCAB14, RPLP0, HSPA9, SOCS1,
C5, CASP2, BMAL1, FBXO27, DYNLT4, ZNF628, ORMDL3, KCNJ3, DOLPP1, AEBP2, BANP, RNF113A, NDUFA1, MYL12B, CIC, GOLGA5, SFT2D2, ADAP1, CITED2, SOCS2, ATAD2, LMNA, SLC35E2A, ANLN, OGA,
HES5, GID4, ATPAF2, C19orf48P, TMOD1, TMEM115, G3BP1, NOP14, GRK4, PTH1R, ESRRB, PCDH1, SYT12, PRSS22, METTL26, TRIM29, EIF2D, CC2D1A, BRME1, CCDC88A, ANXA8L1, ZNF444, STK40, ZSCAN32, ZNF174,
SIRT1, ELMO2, ASXL1, SCNN1A, ANKRD1, NOTCH2NLC, OSR2, NDRG1, SURF6, MORC2, PSMD3, PGK1, GP1BB, MSI1, KLHL21, ASPNAT, KLHDC10, FOSL1, TMEM185B, CFAP43, PPARGC1A, VEZT, FGD6, PTP4A2, BOLA2-SMG1P6,
CENPS-CORT, CENPS, RNF227, SIX6, SCAPER, HNRNPC, DBI, C2orf76, PPP6R3, TOB2, HES6, LENG1, COPS7A, SLC33A2, POLR2J3, FAM227B, DTWD1, ANKRD36C, OPA1, TRA2B, FAAP24, CEP89, FAM76A, HSPE1-MOB4, HSPE1,
HSPD1, EGLN3, MLF1, TMEM268, TSSK6, ABCF2, MRPS23, MRPL21, IGHMBP2, BHLHE40, RIOK2, GMFB, SRP68, OSBP, ATOH8, DDX5, ZNF839, ZNF668, SSR3, HMBOX1, WNT7B, NR6A1, KCNF1, ZNF516, TOB1,
DDX1, LCN2, H4C4, DGAT2, H2BC13, H2AC13, SRSF6, UFSP2, VTI1B, TMEM160, PMS2, AIMP2, GSN, PABPC1, CFAP20, RPS12, PPIA, PPFIA4, CEP295, SHISA8, FOXJ1, TSHZ1, FLOT2, CCNC, NEDD8-MDP1,
NEDD8, GMPR2, IKZF3, PPOX, WDPCP, SMAGP, MDH1, SLC25A25, TRPC4AP, EIF4A2, ATP8B1, PHF13, ZMAT1, TM4SF19, CCDC107, MCCC1, PSIP1, PDE8A, ZNFX1, EGFR, VIPAS39, AHSA1, MTHFD2, SLBP, DDAH1,
DUSP4, YJU2, BARX1, VRK1, HTR6, ZIC5, WT1, DGKZ, RPIA, PNN, INTS9, CYP2W1, UNC5A, EBNA1BP2, CFAP57, ZNF646, ADRA2A, UBE2S, ENTREP2, ATP2A1, RASSF10, RANGAP1, PDXP, MSL2, GNAS
